Organism: Homo sapiens
Source: Probes & Drugs

Targets (5):
- CA12 (carbonic anhydrase 12): biochemical pActivity 8.1
- CA1 (carbonic anhydrase 1): biochemical pActivity 6.11
- CA7 (carbonic anhydrase 7): biochemical pActivity 8.0
- CA9 (carbonic anhydrase 9): biochemical pActivity 7.88
- CA2 (carbonic anhydrase 2): biochemical pActivity 7.89

Compound: PD217382
